PMC11025274__F2
Homo sapiens, Harmonizome dataset PFOCR Pathway Figure Associations 2024

Mechanisms by which the gut microbiota promotes CRC metastasis by targeting seeds (Pathway Figure Optical Character Recognition, )

Study: PMC11025274
Link: https://pfocr.wikipathways.org/figures/PMC11025274__F2.html
Set type: pathway
Association: protein-pathway associations extracted from figures in published literature
Measurement: association by literature curation

Genes (12):
AXIN1 CCL2 CDH1 CDH2 CEACAM1 CTNNB1 EGFR NOD1 NOD2 TLR4 TPH2 ZEB1
